Spondyloepiphyseal Dysplasia
Homo sapiens, Enrichr library DisGeNET

Set type: genes associated with a disease
Resource: https://www.disgenet.org

Genes (25):
- COL2A1 (collagen type II alpha 1 chain)
- TRAPPC2 (trafficking protein particle complex subunit 2)
- VEGFA (vascular endothelial growth factor A)
- FLT1 (fms related receptor tyrosine kinase 1)
- SOST (sclerostin)
- IARS2 (isoleucyl-tRNA synthetase 2, mitochondrial)
- ACAN (aggrecan)
- TRPV4 (transient receptor potential cation channel subfamily V member 4)
- CANT1 (calcium activated nucleotidase 1)
- ZAP70 (zeta chain of T cell receptor associated protein kinase 70)
- COL9A1 (collagen type IX alpha 1 chain)
- CCN6 (cellular communication network factor 6)
- COL11A1 (collagen type XI alpha 1 chain)
- HSPG2 (heparan sulfate proteoglycan 2)
- ADAMTSL2 (ADAMTS like 2)
- SMARCAL1 (SNF2 related chromatin remodeling annealing helicase 1)
- FLNA (filamin A)
- GLB1 (galactosidase beta 1)
- BCL2 (BCL2 apoptosis regulator)
- DLL3 (delta like canonical Notch ligand 3)
- SULT2A1 (sulfotransferase family 2A member 1)
- CHST3 (carbohydrate sulfotransferase 3)
- TRAPPC2B (trafficking protein particle complex subunit 2B)
- KDR (kinase insert domain receptor)
- RNU4ATAC (RNA, U4atac small nuclear)
